# Ventricular fibrillation and flutter

Organism: Homo sapiens
Source: Enrichr library PheWeb 2019
Set type: genes mapped to variants associated with a trait
Resource: http://pheweb.sph.umich.edu/

Genes (13):
ASXL3 CCDC178 CNTNAP2 COL5A1 GAD2 HMX1 LINC02864 NOL4 PPP4R2 PRLR RCN1 SMAD1 UFL1
